# Retinal Drusen

Organism: Homo sapiens
Source: Enrichr library DisGeNET
Set type: genes associated with a disease
Resource: https://www.disgenet.org

Genes (9):
AMD1, AMD1P2, ARMS2, CCL2, CFH, CRP, CX3CR1, EFEMP1, HTRA1
